Set: Carisoprodol
Species: Homo sapiens
Database: Harmonizome dataset HMDB Metabolites of Enzymes
Description: A carbamate ester that is the mono-N-isopropyl derivative of meprobamate (which is a significant metabolite). Carisoprodol interrupts neuronal communication within the reticular formation and spinal cord, resulting in sedation and alteration in pain perception. It is used as a muscle relaxant in the symptomatic treatment of musculoskeletal conditions associated with painful muscle spasm. (Chemical Entities of Biological Interest Ontology, CHEBI_3419)
Link: http://www.hmdb.ca/metabolites/HMDB14539
Set type: metabolite
Association: protein-metabolite associations by manual literature curation
Measurement: association by literature curation

Genes (1):
CYP2C19
